Organism: Sus scrofa
Source: Gene Ontology annotations
Aspect: biological process
Evidence codes: IEA electronic annotation

Genes annotated directly: involved in, IEA (5):
CDA DPYD DPYS NT5C UPP2

GO term: dCMP catabolic process
The chemical reactions and pathways resulting in the breakdown of dCMP, deoxycytidine monophosphate.
Identifier: GO:0006249
Synonyms: dCMP breakdown; dCMP catabolism; dCMP degradation
Parent terms: is a pyrimidine deoxyribonucleoside monophosphate catabolic process; is a pyrimidine deoxyribonucleotide catabolic process; is a dCMP metabolic process
